Organism: Homo sapiens
Source: Alliance of Genome Resources disease annotations
Evidence codes: IAGP association of genotype and phenotype; IEA electronic annotation; IEP expression pattern; IMP mutant phenotype

Associated genes (59):
- ABO (ABO, alpha 1-3-N-acetylgalactosaminyltransferase and alpha 1-3-galactosyltransferase): implicated, IAGP PMID:15784866
- ACE2 (angiotensin converting enzyme 2): implicated, IMP PMID:17974127; IMP PMID:32553273
- ANPEP (alanyl aminopeptidase, membrane): marker, IEP PMID:19635508
- BPI (bactericidal permeability increasing protein): marker, IEP PMID:19635508
- C1QB (complement C1q B chain): marker, IEP PMID:19635508
- C5AR1 (complement C5a receptor 1): marker, IEP PMID:19635508
- CASP3 (caspase 3): marker, IEP PMID:19635508
- CASP9 (caspase 9): marker, IEP PMID:19635508
- CCL2 (C-C motif chemokine ligand 2): marker, IEP PMID:15781938; IEP PMID:15602737; IEP PMID:15888207; 2 more
- CCL5 (C-C motif chemokine ligand 5): implicated, IAGP PMID:19258635 | marker, IEP PMID:16195357; IEP PMID:15781938; IEP PMID:15888207; 1 more
- CD14 (CD14 molecule): marker, IEP PMID:19635508
- CD3E (CD3 epsilon subunit of T-cell receptor complex): marker, IEP PMID:16237152
- CD4 (CD4 molecule): marker, IEP PMID:19635508
- CD68 (CD68 molecule): marker, IEP PMID:16237152; IEP PMID:19635508
- CD9 (CD9 molecule): marker, IEP PMID:19635508
- CEACAM8 (CEA cell adhesion molecule 8): marker, IEP PMID:19635508
- CLCF1 (cardiotrophin like cytokine factor 1): marker, IEP PMID:19635508
- CLEC4M (C-type lectin domain family 4 member M): implicated, IAGP PMID:16369534; IAGP PMID:18708672
- CXCL1 (C-X-C motif chemokine ligand 1): marker via orthology, IEA based on Cxcl1 (Rno)
- CXCL10 (C-X-C motif chemokine ligand 10): marker, IEP PMID:15657466; IEP PMID:17129463; IEP PMID:16195357; 5 more
- CXCL2 (C-X-C motif chemokine ligand 2): marker via orthology, IEA based on Cxcl1 (Rno)
- CXCL3 (C-X-C motif chemokine ligand 3): marker via orthology, IEA based on Cxcl1 (Rno)
- CXCL5 (C-X-C motif chemokine ligand 5): marker via orthology, IEA based on Cxcl6 (Rno)
- CXCL6 (C-X-C motif chemokine ligand 6): marker via orthology, IEA based on Cxcl6 (Rno)
- CXCL8 (C-X-C motif chemokine ligand 8): marker, IEP PMID:19635508; IEP PMID:15472864; IEP PMID:16195357; 5 more
- CXCL9 (C-X-C motif chemokine ligand 9): marker, IEP PMID:15781938; IEP PMID:15356152; IEP PMID:15602737; 2 more
- FGF7 (fibroblast growth factor 7): marker, IEP PMID:19635508
- FSHB (follicle stimulating hormone subunit beta): marker, IEP PMID:20651845
- GH1 (growth hormone 1): marker, IEP PMID:20651845
- HLA-B (major histocompatibility complex, class I, B): implicated, IAGP PMID:12969506; IAGP PMID:15243926
- HLA-DRA (major histocompatibility complex, class II, DR alpha): marker, IEP PMID:19635508
- HLA-DRB1 (major histocompatibility complex, class II, DR beta 1): implicated, IAGP PMID:15243926; IAGP PMID:19445991
- HP (haptoglobin): marker, IEP PMID:19635508
- IFNG (interferon gamma): implicated, IAGP PMID:16672072; IAGP PMID:19258635 | marker, IEP PMID:17872527; IEP PMID:19526193; IEP PMID:15602737; 2 more
- IGF1 (insulin like growth factor 1): marker, IEP PMID:19635508
- IL10 (interleukin 10): marker via orthology, IEA based on Il10 (Rno) | marker, IEP PMID:15865221
- IL12RB1 (interleukin 12 receptor subunit beta 1): implicated, IAGP PMID:18478121
- IL18 (interleukin 18): marker, IEP PMID:15602737
- IL1R1 (interleukin 1 receptor type 1): marker, IEP PMID:19635508
- IL6 (interleukin 6): marker, IEP PMID:15271897; IEP PMID:15888207; IEP PMID:15865221; 2 more | marker via orthology, IEA based on Il6 (Rno)
- IRF3 (interferon regulatory factor 3): marker, IEP PMID:19635508
- ITGA2B (integrin subunit alpha 2b): marker, IEP PMID:19635508
- LHB (luteinizing hormone subunit beta): marker, IEP PMID:20651845
- MSR1 (macrophage scavenger receptor 1): marker, IEP PMID:19635508
- NFIL3 (nuclear factor, interleukin 3 regulated): marker, IEP PMID:19635508
- PECAM1 (platelet and endothelial cell adhesion molecule 1): marker, IEP PMID:19635508
- PLAT (plasminogen activator, tissue type): marker, IEP PMID:16274108
- POMC (proopiomelanocortin): marker, IEP PMID:20651845
- PRL (prolactin): marker, IEP PMID:20651845
- RAB31 (RAB31, member RAS oncogene family): marker, IEP PMID:19635508
- S100A8 (S100 calcium binding protein A8): marker, IEP PMID:19635508
- SERPINA3 (serpin family A member 3): marker, IEP PMID:16649161
- SLPI (secretory leukocyte peptidase inhibitor): marker, IEP PMID:19635508
- STAT1 (signal transducer and activator of transcription 1): implicated via orthology, IEA based on Stat1 (Mmu)
- TGFB1 (transforming growth factor beta 1): marker, IEP PMID:15271897 | marker via orthology, IEA based on Tgfb1 (Rno)
- THBD (thrombomodulin): marker, IEP PMID:16274108
- TLR2 (toll like receptor 2): marker, IEP PMID:19635508
- TNF (tumor necrosis factor): marker, IEP PMID:14514395; IEP PMID:15888207
- TSHB (thyroid stimulating hormone subunit beta): marker, IEP PMID:20651845

Shown not to apply (1):
- CLEC4M : not implicated, IAGP PMID:17534355; IAGP PMID:17534354

Disease: severe acute respiratory syndrome
A Coronavirus infectious disease that results in infection located in respiratory tract, has material basis in Severe acute respiratory syndrome coronavirus (SARS-CoV or SARS-CoV-1), a subtype of Betacoronavirus pandemicum, which is transmitted by droplet spread of respiratory secretions, transmitted by ingestion of contaminated food, or transmitted by fomites. The infection has symptom fever, has symptom headache, has symptom body aches, has symptom dry cough, and has symptom hypoxia.
Identifier: DOID:2945
Synonyms: SARS; SARS (Severe Acute Respiratory Syndrome); SARS-CoV infection
Parent terms: is a Coronavirus infectious disease; is a syndrome; is a Respiratory Tract Infections
